Ctgf
Rattus norvegicus, miEAA, miRTarBase mature

microRNAs (4):
- rno-miR-30c-5p
- rno-miR-133a-3p
- rno-miR-133b-3p
- rno-miR-26b-5p
